# response to alcohol

Organism: Homo sapiens
Source: Harmonizome dataset GO Biological Process Annotations 2015
Set type: biological process

Any process that results in a change in state or activity of a cell or an organism (in terms of movement, secretion, enzyme production, gene expression, etc.) as a result of an alcohol stimulus. (Gene Ontology, GO_0097305)

Genes (260):
CD27, MSX2, SRD5A2, SLIT3, STAT3, GSN, AGTR2, NTRK1, RBP4, MAOB, BGLAP, FBXO32, SLIT2, HCAR1, TJP1, IGF2, PTGS2, SLC2A4, TACR3, HOXB13, GH1, TGFBR2, CTNNA1, RUVBL2, S100A8,
CYP24A1, CDKN1B, GNRH1, GRIN1, SLC25A36, ALPL, TYMS, ADCYAP1R1, PLN, RNF14, AQP1, EPO, CCL3, GBA1, CDKN2D, WNT7A, WFDC1, TRH, CCL2, MYOG, ICAM1, NQO1, MLC1, IHH, CA9,
ESR1, DHH, STRN3, TXNIP, ATP5MC2, ALDH1A2, STAT5B, EGFR, TFF1, IL6, SPP1, ARNT2, PAX6, IL4, HTR3A, FOXA1, OXTR, TGFB1, STC2, HMGCS1, CASP8, PDGFB, UGT1A1, GPLD1, S100A9,
TNC, ETS1, SLC6A1, SLC34A2, SLC34A1, ADH7, FOSB, GPER1, MSTN, AVP, SERPINA1, TNFRSF1A, ABCA1, ITPR2, CYP7A1, G6PD, EGR1, SLC6A4, SOD2, PDGFRB, SOD1, TH, CCN2, UCN, CCND1,
TP53INP1, MTAP, LRP6, CDKN1A, NEFL, RORC, ITGB1, SMAD2, ADH6, CCL7, DYNAP, NTRK3, GATA3, FOSL2, SLC18A2, STAR, NRF1, PTEN, GRIN2B, SSTR5, TGFBR1, STC1, AANAT, ABAT, KAT5,
SOCS2, RAMP3, EIF4EBP1, ADCY7, PRKCE, SLC6A3, ADCYAP1, PMVK, RPS6KB1, ADIPOQ, UTS2, CRH, CHRNB2, TFAP4, PDGFA, CAD, SERPINF1, PSPH, GPX4, WNT8B, CNR1, SSTR3, DRD3, TRIM25, HMGCR,
CCDC62, HTR6, CDO1, ACTC1, OXT, JUP, SSTR2, TACR1, UCN3, SMO, OXCT1, AACS, CDH1, GPX1, BDH1, ANXA1, RARA, FOS, SMYD3, COL1A1, NCOA1, TK1, CASP9, CDK1, OSBPL7,
MGMT, THBS1, SFRP1, CXCL10, PTCH1, FOSL1, ARSA, SPARC, CYP27B1, ARG1, KCNJ11, DEFB1, DUSP1, EDN1, FYN, IL15, CYP1A2, CRYAB, CYP11A1, CRP, SERPINA7, TSPO, MYOD1, CYP2E1, HTR5A,
AREG, IGFBP2, CSF2RA, AQP3, KLF9, BID, BMP7, AQP4, CA3, PRKAA1, SDF4, MAPK15, H2AZ1, FECH, GRIN2A, OGG1, TRIM63, GJB2, APOE, ELK1, PTK2B, IL10, ZNF703, IGFBP7, HTR1B,
NR2F2, CDK4, INHBA, GRIN3A, BIRC2, NPPC, CALR, ASS1, CD14, POLB, CTNNB1, AVPR1A, CCR5, CPS1, RORA, GOT2, PTH, BRCA1, SSTR1, CCNA2, PLAT, CD38, NKX3-1, JUNB, FGF10,
VCAM1, BAK1, APOBEC1, BAD, RAMP2, IL13, CRHBP, GGH, MMP15, LRP8

Link: http://amigo.geneontology.org/amigo/term/GO:0097305
